Set: parp2
Organism: Homo sapiens
Source: Harmonizome dataset GeneRIF Biological Term Annotations
Set type: biological term
Association: gene-biological term associations from literature-supported statements describing functions of genes
Measurement: association by literature curation
poly (ADP-ribose) polymerase 2. This gene encodes poly(ADP-ribosyl)transferase-like 2 protein, which contains a catalytic domain and is capable of catalyzing a poly(ADP-ribosyl)ation reaction. This protein has a catalytic domain which is homologous to that of poly (ADP-ribosyl) transferase, but lacks an N-terminal DNA binding domain which activates the C-terminal catalytic domain of poly (ADP-ribosyl) transferase. The basic residues within the N-terminal region of this protein may bear potential DNA-binding properties, and may be involved in the nuclear and/or nucleolar targeting of the protein. Two alternatively spliced transcript variants encoding distinct isoforms have been found. [provided by RefSeq, Jul 2008] (NCBI Entrez Gene Database, 10038)

Genes (10):
- BRCA2 (BRCA2 DNA repair associated)
- NKX2-1 (NK2 homeobox 1)
- BRCA1 (BRCA1 DNA repair associated)
- PARP2 (poly(ADP-ribose) polymerase 2)
- TRIM28 (tripartite motif containing 28)
- TP53 (tumor protein p53)
- TERF2 (telomeric repeat binding factor 2)
- CBX5 (chromobox 5)
- SFTPB (surfactant protein B)
- PARP1 (poly(ADP-ribose) polymerase 1)
